detection of fungus
Arabidopsis thaliana, Gene Ontology annotations

The series of events in which a stimulus from a fungus is received and converted into a molecular signal.

Identifier: GO:0016046
Synonyms: detection of fungi
Parent terms: is a response to fungus; is a detection of other organism
Aspect: biological process
Evidence codes: IMP mutant phenotype

Genes annotated directly (1):
- PBS3 (Auxin-responsive GH3 family protein): acts upstream of or within, IMP PMID:10224270
